rna
Homo sapiens, Harmonizome dataset GeneRIF Biological Term Annotations

Set type: biological term
Association: gene-biological term associations from literature-supported statements describing functions of genes
Measurement: association by literature curation

Genes (1604):
GNLY DCLK1 TTF1 NFATC2 PER3 CTSB HPSE MECOM FBXL14 FOSL1 RUVBL2 TPH2 FAAH RECK ADRM1 RPRD1A BUB3 ATM KDM6B MAD2L1 SUPT5H YWHAQ AURKB SCAMP3 MPHOSPH6
GAPDH AKAP9 RNU1-4 FUBP1 JAK2 SKIC2 CIAPIN1 CCR2 TLR2 DUSP16 EIF3J PRUNE2 TBCEL DHX32 EIF4B AKT1 KDM2A CCND2 CTDP1 IL18 CDK5 CCNL1 COL2A1 DDX1 HNRNPU
GADD45G EPCAM BRF2 ACSL3 ISCA1 MYD88 IGF2BP3 RUNX3 SPIN1 CNOT4 HSP90AA1 CD4 FUT1 CALCA CXCR4 CSNK2A1 FLOT1 ERVW-1 MEX3B NSUN2 GTF2A1 HBA2 PDPK1 COL6A2 JUP
PARN CELF6 PI4KA WDR82 BHLHE41 EDN1 IFITM2 SECISBP2 ACTB HDAC2 EIF4A1 MX1 NOS2 THOC1 MED19 BEAN1 DCSTAMP CDK5RAP1 GRK2 IL6 POLR1A IL32 NOTCH2 LIN28A LILRB1
WARS1 HTT TPT1 BARD1 DSG2 BDP1 F10 ETS2 SF3B4 LMAN1 CD300A TAF15 PARP10 EIF5A SMG6 IFIH1 DHRS4 ASCC3 KEAP1 KDM6A FUT5 LUCAT1 CACNA1D OTX2 OPN1SW
SNRNP48 PER1 STAT6 DHX58 LRRK2 PRKAA1 OS9 DLGAP5 HGS TUSC2 TTF2 MALAT1 ADA NUP214 MTPAP PTX3 NFKB1 RBM39 TP53 IGF2BP1 PAK1 ITGA2B NOD2 GSK3B MRTFB
CAPN1 BRD2 PIK3CA GRB2 ICAM1 IDH1 DISC1 CCNT1 GNAS IDO1 LARP7 TRIM25 COL6A1 LRP8 CD8A CST1 ACTG1 BBS2 MAFG FMR1 KAT2A TRIM63 TREML4 MIR146A TGFBR2
FOXO3 KHSRP MYC RNASE4 SOX5 SCAF4 PSCA FKBP8 CDKN1B CCL20 RN7SL1 TCN2 RBFOX3 SNRPA1 DDX10 IL1B PPP2R2B APLN PROX1 EDC3 CREBBP TENT4B BAX ERCC8 PSMA1
CREB1 ZC3HAV1 TP63 PLAUR POT1 NOS3 ARF1 MTO1 ADAR GTF2F2 FOXP3 RTCB SNRPA KLRK1 EP300 NUDT16 EXOSC10 FSHMD1A OAS3 HGF EXOSC9 G6PC1 SRRM2 TRDMT1 CD82
SUB1 EIF1AX ID1 MIR939 HSF2 TAF9B G3BP1 EAF1 POLR3H NLRP3 PRMT6 IL12B GTF2F1 DYNLT1 PRKDC SFRP1 MAGEA11 EGLN1 BCL6 BACH2 BIRC5 WNT4 ACO1 PLD1 DDX50
DEFB1 GLI1 BSG TFF2 PCF11 SELENOW EPHA2 SRRM1 TINF2 PINX1 F2 RBM3 IDS KDM3A PCDH10 GOLGA2 DDX25 TAF1C ACTA1 SND1 F3 KIR2DL2 PUM2 SNORA80E ACTG2
SDC1 EIF2AK2 DHX9 ACAT1 RRN3 TRPV3 CAMK4 DDX21 GRIA2 NCBP1 IER3 IGF2 MMP10 TSN HSPA1A ACTR8 CASP9 DHX15 OPN1LW EIF3A FGG PFN1 ALKBH5 MRTFA DLEU1
VAPB STAT5A ATXN7 TNFAIP3 PDCD4 ALKBH1 HMGA1 HAS1 INSR POLL RAF1 SRY SAMHD1 ANGPT1 NOX4 SCARNA2 RNY5 PML FTO ATXN8OS POU5F1P4 BMI1 FOXP1 MCM5 AGER
AREG NTRK1 HABP2 CIAO1 ZNF689 STAU2 WT1-AS LIM2 AGO2 TSHR CCNB1 RAVER1 PTBP1 DROSHA PRPF31 SRP72 VKORC1 HDAC1 ARRB1 HBA1 RNF216 WRN SMARCA5 CREB3L1 TAF1
GTF2B CBR1 TICAM1 DDX39B DNM1L ARVCF TIMP2 BCL2 PRKAA2 IGFBP7 FZD1 SMN1 TGFBR1 TPD52L2 MKRN1 IFIT2 PDCD2 NCBP2 TLR4 SRSF6 CTSF ENDOV SP2 ERAL1 KPNA1
TCEA2 CHD6 CLSPN LPAR3 SERPINE1 RALBP1 SPECC1L PRPF40A AFF1 PDRG1 PPARA SAFB MARCHF2 BCL2L11 MTMR1 KDR CNR1 SNRNP70 IWS1 KIF14 DDX6 DDX3Y TCOF1 PDGFRB DIRAS3
NEFH RAB5A CNOT7 PRPF8 MKNK1 SNCA PUM1 MAT1A DFFB ALOX5 XIAP PRMT5 YY1 SUPT3H SMAD7 ABCB1 TRMU SKI CA2 MMP9 HEXIM1 BLM PLCG1 NEDD4 MMUT
FXR1 EBNA1BP2 PIAS4 DBET SNW1 MUC1 NLK TSLIG1 ABCC2 MRPL10 GHRLOS TPR EIF3B SESN2 TCERG1 PAF1 ID4 CLIC1 SRSF3 MAP3K20 RBM8A RBBP8 HRG PPM1D CGGBP1
MIR145 MYB MKI67 QKI KL FOXO1 NFKBIA CCNL2 MIR21 HAND2 MAL2 CD2 CRK PPARD RIPK3 CDSN IFN1@ CLOCK TLR5 CDX1 NR3C1 ZC3H12A HSPA9 DDX5 CLNS1A
SDC2 CCNB2 DDX28 TGFA CELF1 ID3 POLR2M POLR1G NFIX ZMYND11 ETV6 XRN1 PAFAH1B1 USP18 ATXN1 ARID1A UBQLN1 EYA2 DDB1 SLC1A5 NTRK2 YBX3 RPSA KRT19 DCP1A
WT1 CBFA2T3 CMKLR2-AS IRF1 XRN2 MIR196A1 ADAM17 GMFG FBXW7 CIRBP ZC3HAV1L IGF1R LARP1 UBE2I LHB CNBP LRIG3 U2AF2 TRAP1 NARF MBD2 MECP2 HNRNPD MCM2 TERF2
CDKN1A ASNS MST1R RO60 NEWENTRY FLII RBMXL2 SDCBP PCA3 MT-TQ PDE4D RBM10 RRM2 CALR WDR36 UTS2B QSOX1 DCLRE1A RUNX2 ERI1 MEPCE NPM1 KDM2B PRM1 ACOT13
ABCG2 TAGLN CRYZL1 CSF2 STAT2 MAP3K5 LDB3 IFNL3 CDK8 NF1 SLC22A5 RGN NLRP5 DNAJA1 MED1 RBM38 MIEN1 CD109 POLR2D NMNAT1 MTDH NR1I2 C4A GDF3 ITGA5
PIH1D1 PHOX2B DHX30 DUSP11 ARNT MMP7 HAMP CCR5 OAS1 CAMP ZBP1 URI1 CHRNA9 F9 POLR2E FABP1 F2R PTX4 JPH3 APOBEC3C RRS1 RBMY1A1 PTK2 TLR7 TIA1
RAE1 SLC5A6 DHX35 A1CF GBF1 RNF20 ODC1 MESTIT1 MMP8 METTL3 MED26 PIK3CG CCNT2 PDCD11 MIR16-1 NBAS VRK1 RECQL POLR2F FUT4 NUCKS1 TAF9 ZC3H14 MET ARHGEF28
ZNF143 TAF10 MPRIP CYP27B1 LACRT TYR STX5 LARP6 SETD2 ITGA4 NUCLEOLIN GRSF1 LHCGR HLA-DQB1 WNT2B HAVCR2 HULC SOX9 BIRC3 IFNA1 POP7 HMGCR ERCC1 MIRLET7A1 NRP1
CNOT6L LILRB3 DDX24 TARBP2 HABP4 LEP GEMIN5 SP3 KCNQ1 AFF4 CCNK HNRNPC TEFM KRAS PPIB CCNA1 CCNA2 HNRNPLL BTF3 CACNA1H PSEN1 DDAH1 ZFYVE21 GEMIN2 MIR27B
IFI16 WNT3 GOLGA1 AGTR1 DHFR CD28 MIR124-1 RET RHO SRSF2 HNF1B FUT3 DCPS LGALS13 RBM7 DIO3 TBC1D8 HNRNPM RNGTT CCL5 NFATC1 DHX33 TNC CYP3A4 ILF2
PUS1 SRRT SLC25A5 HNRNPH2 CCL4 SRA1 MSI1 ATR KMT2A BAG1 DTYMK REN PSENEN TFAM FGFR3 BACE1 MMP2 SSB SPP1 BNIP3 CES2 IFITM3 RXRB SLC45A3 MAPK14
FOS RPL11 SQSTM1 S100B INS PAX5 MAPKAP1 BMP2 WTAP CPEB4 DNMT1 WASL ATXN7L3 PURA NONO BMP6 SUPT16H IL7 EIF3K CSK PRKCE TFAP2C MAPK3 DHPS HNF4A
URGCP PI4KB EIF2AK4 PPARGC1A MEF2C HNRNPA2B1 RTRAF IL17RC TFRC PTBP2 COL1A2 NLRP12 SETX PAX3 TGFB1 DDAH2 NUDT5 EIF3I MAPK9 CDK9 ISG20 TRIM22 JAZF1 RPL22 SOX2
CCND3 CASC3 FASN PXN WRAP53 HDLBP MIR212 BRCA1 TBX5 TXNIP FBN1 GIPC1 SF3B1 TRNT1 DTNBP1 CELF4 C1QL1 ACVR2A TDRD7 PCIF1 KCNA1 FGFR2 EXOSC1 IFNL1 KAT2B
RELA SRP19 NOP53 STAT5B KPNA2 FAM110C ARHGAP26 SLC23A1 CARD11 MBNL1 ECI1 GTPBP3 KCNA3 GATA1 SLU7 SP4 SRI HNRNPF MIR1915 COL5A1 CTNNB1 STMN1 IREB2 HNRNPA1 IGLC2
XBP1 TYW2 MAGOH UBQLN2 ISCA2 CDA CFTR NCOA3 TRIB3 IRF9 IFIT5 TSLP ZFP36 TIE1 TNNT1 JUNB EIF2AK3 VEGFA YBX1 MIR143 TPD52L1 NACA PAX6 PTPRC FN1
PALB2 ALYREF POLB PLAT CNOT1 RBM20 TGM2 VTI1A XRCC5 FGF2 POLR2A SLC7A11 RFXANK MIR214 BRF1 XPO1 PIM1 MIR573 KLK3 SERBP1 HLA-DRB1 ELP1 ELF4 G6PD PNPT1
GPN3 KLHDC8B RPS6KB1 SLC2A1 GADD45A WDR83 AQP8 PGR CLDN4 EZH2 CPSF3 FERMT2 TCEA3 PARK7 SCN5A CDK2 TFB1M SNU13 IL1A NLRP1 MIR18A TARID CASP8AP2 FTL ZIC2
MIR122 BRAF AUH TNFSF10 CYP21A2 CBL MBL2 CDH1 RXRA BMPR1A CDK12 CLP1 SRSF5 PALLD NSD2 ZFP36L2 DPYSL3 RPAP1 PUDP DHX34 TSG101 PRKRA DGCR8 PHB1 PICALM
VCP PTPN11 COIL NUP98 TERT CSTF2T ZNF266 CPSF6 RASSF1 POU5F1 ZBTB25 EXOC1 POLR1C IGFBP3 PFDN2 SLC39A4 CSF3R IFNG ERG HNRNPL MAP2K2 DKC1 CNOT8 SUPT6H INPPL1
TARDBP IL7R COL1A1 IRS1 SRP54 GHSR PCNA FLNA SYNE1 PF4 SSRP1 EIF4G1 IGFBP1 RPL39 KMT2D CASP1 RSU1 DCN GPX3 DEFB4A SAMD4A SKP2 NDRG2 UPF1 NCOA1
SERPINA3 TIMM8A CABLES1 CADM1 EIF4E DKK1 PTPN6 PVT1 HNRNPH1 HMGA2 RASL11A SPECC1L-ADORA2A FHL2 NFATC2IP IL15 SBDS BCL2L1 NCOR1 DLL1 UPF2 RHOA PLCB1 CHEK2 CKAP4 POLR3A
USB1 GPN1 PKD1 SFPQ CDK1 FOXA1 MLLT10 LPIN1 ELAC2 PROM1 CENPC PIM3 ARFGAP1 FHOD1 H2AX IGFBP2 JAG1 PRM2 POLR1B RIPK1 KHDC4 SMN2 CXCL1 VEGFD PLCD1
CUL4B TRPV4 RNR2 FANCC KCNQ1OT1 MCL1 GAS5 EEF1A1 DDX19B MIR675 SLC5A5 MS4A12 ASIC1 CRNDE STAT3 NAMPT ASH1L MAFB SLC1A2 RAB7A TP53I3 SCARA3 RNU2-1 ADIPOR1 PDGFD
AFAP1 DICER1 CAPN2 AGO3 CHTOP PLAU PTGS1 SEMA6B CEBPD UBD TERC TKFC SIDT1 MYCN GZMB PIN1 NFE2 H3-3A EPAS1 GTF2F2P1 TASP1 RSAD2 IFNB1 PTEN SRSF7
MIR15A JAK1 CD209 E2F1 CEBPB CNP MIR195 FOXM1 GAR1 NEDD9 POLDIP3 CDK2AP1 PIK3CB TFF1 ARID3A SRF POLR2J TP53BP1 EED CAMKK2 TLR9 PLK1 BCYRN1 LINC-PINT CD44
EAF2 ANGPT2 ITGA2 BCR MIR151A IGL CBX3 CEBPA BDNF CSTF2 MIR331 GH1 GACAT2 RTCA KHDRBS1 RNU6-1 EIF2S1 STIM1 GHRL CDH2 SNAP91 NCOA2 DAZAP1 HDAC6 CUL5
XRCC6 RAC3 GTF2E2 ESR1 RAC1 SETD1A LMO4 CHD8 BMP7 IL22 PARP1 CMTR1 IRF3 NOP16 MAF1 PRKD3 MT-TK PUF60 TAF12 SIRT7 S100A8 TERF1 IL6R EGFR IL2
NR4A1 CLDN3 CTCFL BDKRB2 DYNC1H1 SYMPK C9orf72 CTSS OPN1MW2 CD47 ELL SRSF1 CXADR DENND2B ATXN3 UPF3B AIMP2 FGF1 SLC16A2 SUZ12 CYP2E1 TLR3 TOP1 NEAT1 NRG1
RFXAP AGFG1 UXT CNOT6 POSTN PA2G4 RAET1E PCBP1 CTCF PABPC1 SLBP RAB1A RUNX1T1 MIR181A1 LSM4 BACH1 USF2 HOTAIR IL26 ATF6 FCER1A POLRMT TGS1 P2RY12 MAP2K1
MAPK8 POLR2G IBA57 FRG1 ILF3 THBS1 IL17A RBFOX2 LSM11 ATF3 APEX1 FAS PPP6C MIR17 IGFBP5 POLR3E ITGA3 MCM7 MTOR NUDT21 NR4A2 ABCC1 CD40 TBP KIF5B
MRM2 SARNP CDKN1C ZCCHC8 FURIN IFIT1 METTL14 CXCL8 PRKCQ HACD3 CCNE1 AGO4 AFP KIR2DL3 KRIT1 EIF4A3 CDC42 CUX1 GPT TRMT10C RBPMS2 RUNX1 LIG1 CAV1 SRC
CDC73 ANXA2 ELAVL1 PKM GZMM CXCL10 ISG15 ADARB1 LIMD1 RACK1 MIR373 EN2 PKP3 RAD51 POU3F3 ATP8B1 PFDN6 KLF8 DMPK MRE11 LAMP2 LIFR SOD2 AKT3 DDX3X
XPO5 YTHDF2 COL7A1 CDC25A LSM10 MIR28 CXCL11 TCF7L2 TYRO3 SEM1 SNRNP200 CCN2 MIR34A MIR155 JUN CDK20 IRF2 DLEU2 ETS1 KLF13 RBM5 CLDN1 KAT5 C1QBP ATP7B
FUT6 SMARCA4 CDCA8 DDX59 TNRC6A DUSP1 NOX1 RBFOX1 CHI3L1 SORL1 GABRB2 SP1 TNFRSF10B FUS BBC3 PMAIP1 UBTF CCHCR1 OPTN UBE2D3 SCARB1 SRP68 MEG3 DDX17 CACNA1G
PPP4C HMOX1 CD14 DDX39A TATDN2 TRPV2 HNRNPK CCL26 NXF1 MIR128-1 SAA1 HSPD1 SMG1 CD81 APP PABPC4 ADCY7 HTR2C WFDC21P CD247 ATXN2L NELFE ANG CASP3 CD300C
SMARCA2 SUPT20H ONECUT1 EGR1 RBM4 ITGAM TNF DNAH1 TRA2B C9 MINPP1 RPGR POLR2B CDKN2B-AS1 ZCRB1 FXR2 AGO1 CDC7 ERBB2 RNF114 RPP25 AXL HPRT1 UVSSA CCL2
MAPT LGR5 SOCS1 NOTCH1 MLH1 VAMP2 AR PLCZ1 TGFBI ZMAT3 PKN2 IGF1 SPEN NEDD1 TBCE JMJD6 NKX2-5 FGFR1 MYO5B TRAF3 STAU1 APOBEC3G ATXN8 RPAP3 PRKCB
MIR155HG MAVS RRM1 LMNA MAPK1 DUX4L1 CDKN2A RECQL5 MIR222 VIP MS4A1 ACBD3 SNRPB2 LDLR KIR3DL1 NLRX1 RN7SK PDE12 CCAR1 CSDE1 RBM6 CDX2 HNF1A LUC7L3 PTCSC3
ELK4 MIR20A KIT HDGF SPRY2 PDCD1 NCOR2 KCNH1 STAT1 SIGMAR1 EIF2A PITX2 SMC1A CYP3A7 NEIL1 NOD1 EIF3E MIR223 PIF1 PTGDS DNMT3A BUD23 MIR224 ARG2 TCEA1
CAPN10 MYOC XIST NEK2 CSNK2B PCCA XPA IKZF3 AURKA ABCE1 CIITA CKMT1A CHD7 SMAD4 CD33 PIWIL1 MIR196B ZMPSTE24 FLT1 PHAX LMNB1 WIF1 TAF1A DLK1 SNAI1
ERCC6 E4F1 CD274 MVP ATP7A TIAL1 SLC6A4 XRCC1 KIF3C CAPN3 DHX36 EZR DIS3 MATR3 UBAP2 PTGS2 FYN VCAM1 CCN1 DDIT3 SHC1 ADIPOR2 GK CCAT1 APOBEC3F
ATF4 HBG1 SOX4 HIPK2 RARA CHKA TNIP1 GTF2H4 CASP8 MICA PDLIM2 POLR1D CELF2 RNASEL APC COMT SCAMP1 NFAT5 MT-TI CYP11B2 WNT2 VHL USP15 TYMS STK11
SIRT1 HIF1A CHD1 AGT DAB2IP ACHE C4B RB1 AXIN1 SET MMP1 PLP1 RBL2 RHOQ TGFB1I1 HSPB1 DIAPH1 LOC100506431 IL4I1 LGALS3 TMBIM6 PTHLH MDK AICDA HBB
LUZP4 NANOG MIR320A BCL3 ZEB1 CHMP1A ADORA2A LINC00299 POLR3B SUPV3L1 HSPA5 RPA1 C1GALT1 CFLAR CCND1 PCBP2 BRCA2 MIR126 PRKCA MICB MEIS1 PPARG MIR30A YWHAE CBX5
TIMP1 HAS2 IBTK RMRP VDR MDM2 HRAS NCSTN RUVBL1 MIR1909 CCN3 H19 DNAAF10 AMD1 MAPKAPK2 GTF2E1 BRI3 TLR8 DDX42 SYNCRIP LRIG1 NFE2L2 LILRB4 AGTRAP MIR30B
RIGI RNASE1 ARRB2 RBPJ
